BP 897 TTD 00002536
Homo sapiens, Enrichr library DSigDB

Set type: genes related to a drug: targets, kinase assay hits, perturbation signatures and literature links
Resource: http://tanlab.ucdenver.edu/DSigDB/DSigDBv1.0/

Genes (11):
ADRA1A ADRA1D ADRA2A CYP1A2 CYP2D6 DRD1 DRD3 DRD4 HTR1A HTR2B KCNH2
